GO term: slit diaphragm
Species: Rattus norvegicus
Database: Gene Ontology annotations
Description: A specialized cell-cell junction found between the interdigitating foot processes of the glomerular epithelium (the podocytes) in the vertebrate kidney, which is adapted for facilitating glomerular filtration.
Identifier: GO:0036057
Parent terms: is a filtration diaphragm
Aspect: cellular component
Evidence codes: IDA direct assay; IEA electronic annotation; ISO sequence orthology

Genes annotated directly (10):
- Cd2ap (CD2-associated protein): is active in, ISO
- F11r (F11 receptor): located in, IDA PMID:19478094
- Kirrel2 (kirre like nephrin family adhesion molecule 2): located in, IEA; ISO
- Magi2 (membrane associated guanylate kinase, WW and PDZ domain containing 2): located in, IDA PMID:15994232
- Nphs1 (NPHS1 adhesion molecule, nephrin): located in, IDA PMID:15994232
- Nphs2 (NPHS2 stomatin family member, podocin): colocalizes with, IEA | located in, ISO
- Nrxn1 (neurexin 1): located in, IDA PMID:21048075
- Podxl (podocalyxin-like): located in, IDA PMID:15994232
- Ppp3ca (protein phosphatase 3 catalytic subunit alpha): located in, IDA PMID:27009276
- Trpc6 (transient receptor potential cation channel, subfamily C, member 6): located in, ISO
